# positive regulation of cell adhesion

Organism: Xenopus tropicalis
Source: Gene Ontology annotations
Aspect: biological process
Evidence codes: IEA electronic annotation

Any process that activates or increases the frequency, rate or extent of cell adhesion.

Genes annotated directly (2):
- pkp1 (plakophilin 1): acts upstream of or within, IEA
- abl1 (ABL proto-oncogene 1, non-receptor tyrosine kinase): acts upstream of or within, IEA

Further genes annotated to more specific terms (40):
- agr2 (anterior gradient 2, protein disulphide isomerase family member)
- ambra1 (autophagy/beclin-1 regulator 1)
- ccdc80 (coiled-coil domain containing 80)
- cd80 (CD80 molecule)
- cd86 (T-lymphocyte activation antigen CD86)
- cyrib (CYFIP related Rac1 interactor B)
- dennd6a (DENN/MADD domain containing 6A)
- dock8 (dedicator of cytokinesis 8)
- ecm2 (extracellular matrix protein 2, female organ and adipocyte specific, gene 1)
- ecm2.2 (extracellular matrix protein 2, female organ and adipocyte specific, gene 2)
- fga (fibrinogen alpha chain)
- fgb (fibrinogen beta chain)
- fgg (fibrinogen gamma chain)
- fgl1a (fibrinogen like 1A)
- fgl1b (fibrinogen like 1B)
- hhla2 (HHLA2 member of B7 family)
- hspd1 (heat shock protein family D (Hsp60) member 1)
- hsph1 (heat shock protein family H (Hsp110) member 1)
- icos (inducible T-cell costimulator)
- igf2 (insulin like growth factor 2)
- igf3 (insulin-like growth factor 3)
- klhl25 (kelch like family member 25)
- LOC100489320
- LOC100496873 (uncharacterized LOC100496873)
- LOC101731191
- LOC105948244
- LOC108645255 (tyrosine-protein phosphatase non-receptor type substrate 1)
- mfsd2b (major facilitator superfamily domain-containing protein 2b)
- mhc2-daa (major histocompatibility complex, class II, DA alpha)
- mhc2-dab (major histocompatibility complex, class II, DA beta)
- mhc2-dcb (major histocompatibility complex, class II, DC beta)
- mhc2-dma (major histocompatibility complex, class II, DM alpha)
- ndnf (neuron-derived neurotrophic factor)
- pdcd1lg2 (programmed cell death 1 ligand 2)
- podxl (podocalyxin like)
- rell2 (RELT-like 2)
- syk (spleen tyrosine kinase)
- thy1 (Thy-1 cell surface antigen)
- triobp (TRIO and F-actin binding protein)
- vit (vitrin)

Identifier: GO:0045785
Synonyms: up regulation of cell adhesion; up-regulation of cell adhesion; upregulation of cell adhesion
Parent terms: is a regulation of cell adhesion; is a positive regulation of cellular process
Regulates: positively regulates cell adhesion
Child terms with annotated genes: positive regulation of cell-substrate adhesion (9); positive regulation of cell-cell adhesion (30); positive regulation of cell adhesion mediated by integrin (2)
